Organism: Xenopus laevis
Source: Alliance of Genome Resources disease annotations
Evidence codes: IEA electronic annotation

Associated genes (18):
- anxa1.S (annexin A1 gene 1 S homeolog): marker via orthology, IEA based on ANXA1 (Hsa)
- il1b.S (interleukin 1 beta S homeolog): implicated via orthology, IEA based on IL1B (Hsa)
- anxa1.2.S (annexin A1 gene 2 S homeolog): marker via orthology, IEA based on ANXA1 (Hsa)
- il10.L (interleukin 10 L homeolog): marker via orthology, IEA based on IL10 (Hsa)
- anxa1.2.L (annexin A1 gene 2 L homeolog): marker via orthology, IEA based on ANXA1 (Hsa)
- il6.L (interleukin 6 L homeolog): implicated via orthology, IEA based on IL6 (Hsa)
- il10.S (interleukin 10 S homeolog): marker via orthology, IEA based on IL10 (Hsa)
- tlr2.S (toll like receptor 2 S homeolog): marker via orthology, IEA based on TLR2 (Hsa)
- tlr2.L (toll like receptor 2 L homeolog): marker via orthology, IEA based on TLR2 (Hsa)
- anxa1.3.L (annexin A1 gene 3 L homeolog): marker via orthology, IEA based on ANXA1 (Hsa)
- anxa1.3.S (annexin A1 gene 3 S homeolog): marker via orthology, IEA based on ANXA1 (Hsa)
- il6.S (interleukin 6 S homeolog): implicated via orthology, IEA based on IL6 (Hsa)
- anxa1.L (annexin A1 gene 1 L homeolog): marker via orthology, IEA based on ANXA1 (Hsa)
- il1b.L (interleukin 1 beta L homeolog): implicated via orthology, IEA based on IL1B (Hsa)
- muc5ac.L (mucin 5AC, oligomeric mucus/gel-forming L homeolog): marker via orthology, IEA based on MUC5AC (Hsa)
- muc5ac.S (mucin 5AC, oligomeric mucus/gel-forming S homeolog): marker via orthology, IEA based on MUC5AC (Hsa)
- c3.S (complement C3 S homeolog): marker via orthology, IEA based on C3 (Hsa)
- c3.L (complement C3 L homeolog): marker via orthology, IEA based on C3 (Hsa)

Further genes annotated to more specific terms (49):
- apoe.L (apolipoprotein E L homeolog)
- apoe.S (apolipoprotein E S homeolog)
- bdnf.L (brain-derived neurotrophic factor L homeolog)
- bdnf.S (brain-derived neurotrophic factor S homeolog)
- ca1.L (carbonic anhydrase I L homeolog)
- ca2.L (carbonic anhydrase 2 L homeolog)
- ca2.S (carbonic anhydrase 2 S homeolog)
- cast.L (calpastatin L homeolog)
- cast.S (calpastatin S homeolog)
- cd40lg.L
- cd40lg.S
- crp.2.L (C-reactive protein, pentraxin-related, gene 2 L homeolog)
- crp.2.S (C-reactive protein, pentraxin-related, gene 2 S homeolog)
- crp.4.L (C-reactive protein, pentraxin-related, gene 4 L homeolog)
- crp.L (C-reactive protein, pentraxin-related L homeolog)
- ctla4.L (cytotoxic T-lymphocyte associated protein 4 L homeolog)
- ctla4.S (cytotoxic T-lymphocyte associated protein 4 S homeolog)
- cyp1a1.L (cytochrome P450 family 1 subfamily A member 1 L homeolog)
- cyp1a1.S (cytochrome P450 family 1 subfamily A member 1 S homeolog)
- fas.S (Fas cell surface death receptor S homeolog)
- gdnf.L (glial cell derived neurotrophic factor L homeolog)
- gdnf.S (glial cell derived neurotrophic factor S homeolog)
- hnrnph1.L (heterogeneous nuclear ribonucleoprotein H1 L homeolog)
- hnrnph1.S (heterogeneous nuclear ribonucleoprotein H1 S homeolog)
- ifng.L (interferon gamma L homeolog)
- ifng.S (interferon gamma S homeolog)
- il18.L (interleukin 18 gene 1 L homeolog)
- il18.S (interleukin 18 gene 1 S homeolog)
- lta.L (lymphotoxin alpha L homeolog)
- lta.S (lymphotoxin alpha S homeolog)
- maml1.L (mastermind like transcriptional coactivator 1 L homeolog)
- maml1.S (mastermind like transcriptional coactivator 1 S homeolog)
- mmp3.L (matrix metallopeptidase 3 L homeolog)
- mmp9.2.L (matrix metallopeptidase 9 gene 2 L homeolog)
- mmp9.2.S (matrix metallopeptidase 9 gene 2 S homeolog)
- mmp9.S (matrix metallopeptidase 9 gene 1 S homeolog)
- nefl.L (neurofilament light chain L homeolog)
- nefl.S (neurofilament light chain S homeolog)
- ptpn22.L (protein tyrosine phosphatase non-receptor type 22 L homeolog)
- selp.L (selectin P L homeolog)
- selp.S (selectin P S homeolog)
- stat4.L (signal transducer and activator of transcription 4 L homeolog)
- tnf.L (tumor necrosis factor L homeolog)
- tnf.S (tumor necrosis factor S homeolog)
- txlna.L (taxilin alpha L homeolog)
- txlna.S (taxilin alpha S homeolog)
- vim.2.L (vimentin, gene 2 L homeolog)
- vim.L (vimentin L homeolog)
- vim.S (vimentin S homeolog)

Disease: dry eye syndrome
A lacrimal apparatus disease that is characterized by persistent irritation or burning of the coreneal surface.
Identifier: DOID:10140
Synonyms: dry eye disease; dry eye syndromes; tear film insufficiency
Parent terms: is a lacrimal apparatus disease
Child terms with annotated genes: Sjogren's syndrome (53); keratoconjunctivitis sicca (6)
